Regulator: mmu-miR-30c-2-3p
Species: Mus musculus
Database: RegNetwork

Targets (23):
Mchr1, Fst, Crhr1, Hnrnpl, Ilk, Myo18a, Ccdc102a, Lrrtm1, Ccr7, Phlpp2, Prr13, Pde6d, Psma6, Psenen, C2cd2l, Atp6v0c, Pbx1, Add2, Mkks, Per1, Chpf, Nrxn2, Coq5
